Organism: Homo sapiens
Source: Harmonizome dataset GO Biological Process Annotations 2015
Set type: biological process

Genes (790):
ABCA12, ABCA7, ABL2, ACAP2, ACD, ACTR2, ACTR3, ADIPOQ, ADORA1, ADRB1, AGRN, AGT, AHI1, AIP, AJUBA, AKT2, AMN, AMOT, ANGPT1, ANK1, ANK2, ANK3, ANKFY1, ANXA2, AP1AR,
AP3B1, AP3D1, AP3M1, APOE, ARF6, ARFRP1, ARL1, ARL6, ARL6IP1, ARMCX3, ASIP, ATCAY, ATG3, ATG4A, ATG4B, ATG4C, ATG4D, ATG9A, ATP1B1, ATP1B3, ATP6V1D, AURKA, AURKB, AXIN2, BAG4,
BANP, BBS1, BBS2, BBS4, BBS5, BBS7, BBS9, BCAP29, BCAP31, BECN1, BHLHA15, BICD1, BID, BLOC1S3, BLOC1S5, BLOC1S6, BLZF1, BMP4, BMP7, BSG, BUB1B, C2CD3, C2CD5, CACNA1A, CACNB1,
CALCR, CALR, CAPN3, CASC3, CAV1, CAV3, CBLB, CD2, CD24, CD63, CDC42, CDC42BPA, CDC50A, CDH1, CDH13, CDK1, CDK5, CELSR1, CENPA, CEP120, CEP250, CEP68, CEP72, CEP83, CFL1,
CHAMP1, CHCHD4, CHGA, CHM, CHMP4A, CHMP4B, CLIP1, CLN3, CLUH, CNEP1R1, CNGB1, CNIH2, CNTLN, CNTN2, CNTNAP1, CNTNAP2, COG3, COG7, COL1A1, CORO1B, CPE, CPLANE2, CPLX2, CRACR2B, CRB3,
CRIPT, CROCC, CSRP3, CTDNEP1, CTNNA1, CTNNB1, DAB1, DAG1, DCTN1, DCTN2, DCTN4, DDOST, DENND4C, DIAPH1, DISC1, DLG1, DLG2, DLG3, DLG4, DMD, DNAJA1, DNAJA3, DNAJC19, DNLZ, DNM1L,
DOCK2, DOCK7, DOK7, DPP10, DPP6, DRC4, DRD1, DVL1, DVL2, DYNC1I1, DYNC1LI2, EGF, EHD2, EHD3, EMP2, EPB41L3, ESCO2, ETV5, EXOC3, EXOC3L1, EXOC3L2, EXOC3L4, EXOC8, EXOSC10, EXOSC2,
EXOSC3, EYA1, EZH2, F2R, FBLN5, FBXO7, FCER1G, FCHO2, FCN1, FERMT2, FGF10, FGF13, FGF7, FGF9, FIS1, FLNA, FNBP1L, FRMD6, FYB1, FYCO1, GAS6, GBF1, GCC1, GCC2, GDAP1,
GFER, GFY, GOLGA1, GOLGA4, GOLGA7, GOLPH3, GOSR2, GPHN, GPIHBP1, GPR143, GPR158, GRID2, GRIK2, GRIK5, GRPEL1, GRPEL2, GSK3B, HAP1, HASPIN, HDAC6, HDGFL1, HEPACAM, HES1, HEY2, HGS,
HHEX, HIKESHI, HOOK3, HPS6, HSP90AA1, HSPA4, HSPA9, HTR2A, HTT, ICMT, ID1, ID4, IFT122, IFT140, IFT20, ING1, INPP5K, INTS13, IPO11, IPO13, IPO5, IPO7, IPO9, IRS1, ITGA4,
ITGAL, ITGB1BP1, ITGB2, ITGB7, JAK2, JAK3, JSRP1, JUN, KCNE2, KCNIP3, KCNIP4, KIF13A, KIF1B, KIF3A, KIF3B, KIF5B, KIFAP3, KIT, KLHL21, KNL1, KPNA1, KPNA2, KPNA3, KPNA4, KPNA5,
KPNA6, KPNA7, KPNB1, KRT18, LACRT, LAMTOR1, LAMTOR2, LAMTOR3, LAMTOR4, LAMTOR5, LAT, LAT2, LATS2, LIN7A, LIN7B, LIN7C, LMNA, LONP2, LRP4, LRPPRC, LRRC4, LRRK2, LRRTM4, MACF1, MADCAM1,
MAGI2, MAL, MAP1B, MAP1S, MAP2K1, MAP6, MAP6D1, MAP7, MAPK1, MAPK9, MAPRE1, MAPT, MARCHF5, MARK2, MCM3AP, MDM2, MEF2A, MESD, MEX3D, MFF, MFN2, MGARP, MICALL1, MID1, MID2,
MILR1, MKKS, MLPH, MRAP, MRAP2, MREG, MRGPRX2, MSTO1, MSX1, MTBP, MTCH2, MTERF4, MTM1, MTX1, MTX2, MTX3, MUL1, MUSK, MYADM, MYH10, MYL12A, MYO18A, MYO1A, MYO1C, MYO1D,
MYO5A, MYO5B, MYO7A, MZT1, NACC2, NAGPA, NCF1, NCKIPSD, NDC1, NDE1, NDEL1, NDUFA13, NEDD4, NFASC, NHERF1, NIN, NIPBL, NKD2, NLGN1, NLGN2, NLRP5, NME7, NOP58, NPHP1, NRP1,
NRXN1, NRXN2, NSF, NTN1, NUBP1, NUP155, NUP214, NUP93, OBSCN, OBSL1, OGA, OPTN, OSBPL8, P2RY1, PACS1, PACS2, PACSIN1, PACSIN2, PADI6, PAF1, PAFAH1B1, PAK1, PALM, PALS1, PAM16,
PAQR3, PARD3, PARP3, PAX6, PCM1, PDE2A, PDIA3, PDZD11, PES1, PEX1, PEX10, PEX12, PEX13, PEX14, PEX16, PEX19, PEX2, PEX26, PEX3, PEX5, PEX5L, PEX6, PEX7, PHIP, PICK1,
PIGR, PIGW, PIK3CD, PIK3CG, PIK3R1, PIK3R4, PIKFYVE, PIP5K1A, PLA2G3, PLEKHF1, PLIN5, PLK1, PLRG1, PLXNA2, PML, PMPCA, PMPCB, PPIL2, PPP1R10, PPP1R15A, PPP3CA, PRICKLE1, PRKCI, PRKCZ, PRKG2,
PRKN, PRPF19, PTCH1, PTK2, PTPRK, PTPRU, PTTG1IP, PYGO1, RAB10, RAB11A, RAB11B, RAB12, RAB13, RAB15, RAB17, RAB1A, RAB25, RAB26, RAB27A, RAB27B, RAB31, RAB33B, RAB34, RAB35, RAB37,
RAB38, RAB3A, RAB3B, RAB3C, RAB3D, RAB3IP, RAB40A, RAB40AL, RAB40B, RAB40C, RAB6A, RAB7A, RAB8A, RAB8B, RABGEF1, RAC1, RAD21, RAD21L1, RALA, RAMP1, RAMP2, RAMP3, RAN, RANBP17, RANBP2,
RAP2A, RAPGEF2, RAPGEF6, RAPSN, RASGRP1, RB1, RCC2, REEP2, RELN, RER1, RERE, RFTN1, RGPD1, RGPD2, RGPD3, RGPD4, RGPD8, RHOT1, RHOT2, RPAIN, RPL10, RPL10A, RPL11, RPL12, RPL13,
RPL13A, RPL14, RPL15, RPL18, RPL18A, RPL19, RPL21, RPL22, RPL23, RPL23A, RPL24, RPL26, RPL26L1, RPL27, RPL27A, RPL28, RPL29, RPL3, RPL30, RPL31, RPL32, RPL34, RPL35, RPL35A, RPL36,
RPL36A, RPL37, RPL37A, RPL38, RPL39, RPL3L, RPL4, RPL41, RPL5, RPL6, RPL7, RPL7A, RPL8, RPL9, RPLP0, RPLP1, RPLP2, RPN1, RPN2, RPS10, RPS11, RPS12, RPS13, RPS14, RPS15,
RPS15A, RPS16, RPS17, RPS18, RPS19, RPS2, RPS20, RPS21, RPS23, RPS24, RPS25, RPS27, RPS27A, RPS28, RPS29, RPS3, RPS3A, RPS4X, RPS4Y1, RPS5, RPS6, RPS7, RPS8, RPS9, RPSA,
RRAGA, RRAGB, RRAGC, RRAGD, RTP3, RTP4, S100A13, SAMM50, SCARB2, SCN3B, SDCBP, SEC11A, SEC11C, SEC16B, SEC61A1, SEC61B, SEC61G, SEC62, SEC63, SH3BP4, SH3PXD2B, SHANK3, SHH, SIN3A, SIX1,
SIX2, SIX4, SLC25A6, SLC4A5, SLIT1, SMAD7, SMO, SMURF1, SNF8, SNUPN, SNX10, SNX16, SNX3, SORL1, SPATA7, SPCS1, SPCS2, SPCS3, SPDL1, SPO11, SPRN, SPTBN1, SRP14, SRP19, SRP54,
SRP68, SRP72, SRP9, SRPRA, SRPRB, SSNA1, SSR1, SSR2, SSR3, SSR4, STAT3, STAU1, STIL, STK11, STK25, STX17, STX7, STXBP1, SUMO1, SUMO3, SUN2, SYK, SYNDIG1, SYNE1, SYNE2,
SYNGAP1, SYNJ2BP, SYS1, TACC1, TACC2, TACC3, TAOK2, TBC1D20, TBC1D32, TCF7L2, TERB1, TERF2, TERF2IP, TESC, TEX15, TGFB1, TGFB2, TGFB3, TIMM10, TIMM10B, TIMM13, TIMM17A, TIMM17B, TIMM21, TIMM22,
TIMM23, TIMM44, TIMM50, TIMM8A, TIMM8B, TIMM9, TINF2, TMCO6, TMED10, TMED2, TMEM106B, TMEM201, TMEM33, TNFAIP2, TNIK, TNKS, TNKS2, TNPO3, TOB1, TOLLIP, TOMM20, TOMM22, TOMM34, TOMM40, TOMM5,
TOMM6, TOMM7, TOMM70, TOPORS, TOR1A, TOR1AIP1, TOR1AIP2, TPGS1, TPR, TRAM1, TRAPPC8, TRIP11, TRNT1, TRPS1, TSC2, TSPO, TTC21B, TUB, TXNIP, UBA52, UBAC2, UBB, UGT8, USP4, UXT,
VAMP2, VAMP3, VAMP4, VAMP5, VAMP7, VAPA, VAPB, VCL, VPS13A, VPS13C, VPS13D, VPS25, VPS28, VPS33A, VPS33B, VPS41, VTI1A, VTI1B, WAPL, WASL, WDR19, WDR45, WDR45B, WIPI1, WIPI2,
WNT11, WNT3A, WNT5A, XPO1, YWHAZ, ZBTB16, ZDHHC18, ZDHHC22, ZDHHC23, ZFAND6, ZFYVE16, ZFYVE27, ZFYVE9, ZNF385A, ZW10

Gene list: cellular localization
A localization process that takes place at the cellular level; as a result of a cellular localization process, a substance or cellular entity, such as a protein complex or organelle, is transported to, and/or maintained in, a specific location within or in the membrane of a cell. (Gene Ontology, GO_0051641)
Link: http://amigo.geneontology.org/amigo/term/GO:0051641
